Organism: Saccharomyces cerevisiae
Source: YeastEnrichr library GO Biological Process 2018
Set type: genes annotated to a Gene Ontology biological process

Genes (41):
ABF1, ASF1, ASF2, DIA2, ESC2, FUN30, HST1, HTZ1, MCM10, MCM3, MCM7, MGA2, MRC1, MSH2, NAM7, NUP133, NUP2, NUP60, NUP84, ORC1, ORC2, ORC3, ORC4, ORC5, ORC6,
POL30, RAP1, RIF1, SAS3, SCP160, SET1, SIR1, SIR2, SIR3, SIR4, SPT10, SPT21, SPT23, SUM1, YCS4, YKU70

Gene list: chromatin silencing at silent mating-type cassette (GO:0030466)
